Organism: Homo sapiens
Source: miEAA, NPInter mature

microRNAs (21):
hsa-miR-125b-5p, hsa-miR-130b-3p, hsa-miR-149-3p, hsa-miR-21-3p, hsa-miR-221-3p, hsa-miR-28-3p, hsa-miR-3064-3p, hsa-miR-3139, hsa-miR-320b, hsa-miR-320c, hsa-miR-320d, hsa-miR-338-3p, hsa-miR-342-3p, hsa-miR-3666, hsa-miR-370-3p, hsa-miR-4429, hsa-miR-490-3p, hsa-miR-590-3p, hsa-miR-6504-3p, hsa-miR-6893-3p, hsa-miR-708-3p

microRNA set: AC011933.1
